Organism: Mus musculus
Source: miEAA, miRTarBase mature

microRNAs (19):
- mmu-miR-129-1-3p
- mmu-miR-129-2-3p
- mmu-miR-149-5p
- mmu-miR-150-5p
- mmu-miR-1896
- mmu-miR-190a-5p
- mmu-miR-3064-5p
- mmu-miR-3085-3p
- mmu-miR-3087-3p
- mmu-miR-3110-5p
- mmu-miR-335-3p
- mmu-miR-3470a
- mmu-miR-3474
- mmu-miR-34b-5p
- mmu-miR-466l-3p
- mmu-miR-5125
- mmu-miR-5127
- mmu-miR-7b-5p
- mmu-miR-875-3p

microRNA set: Zfyve27
